Abnormal spaced incisors
Homo sapiens, Human Phenotype Ontology gene annotations

Identifier: HP:0040159
Synonyms: Abnormality of spacing of front teeth; Abnormality of spacing of incisors
Parent terms: is a Misalignment of incisors
Child terms with annotated genes: Widely-spaced incisors (13)

Genes with this phenotype in their diseases (2):
- CHSY1 (chondroitin sulfate synthase 1): Temtamy preaxial brachydactyly syndrome (ORPHA:363417, occasional)
- DOCK7 (dedicator of cytokinesis 7): Early-onset epileptic encephalopathy-cortical blindness-intellectual disability-facial dysmorphism syndrome (ORPHA:411986, occasional)

Further genes annotated to more specific terms (12):
- STAG1 (STAG1 cohesin complex component)
- ABCC9 (ATP binding cassette subfamily C member 9)
- FREM1 (FRAS1 related extracellular matrix 1)
- ALX3 (ALX homeobox 3)
- TUBGCP2 (tubulin gamma complex component 2)
- RNF2 (ring finger protein 2)
- ATRX (ATRX chromatin remodeler)
- HRAS (HRas proto-oncogene, GTPase)
- GATAD2B (GATA zinc finger domain containing 2B)
- DNMT3A (DNA methyltransferase 3 alpha)
- HMGB3 (high mobility group box 3)
- ANKRD11 (ankyrin repeat domain 11)
